Gene-disease associations from all sources, text mining included, DisGeNET
Organism: Homo sapiens
Each line gives the genes, then the name.

FBN1 -> Cerebrospinal Fluid Hypovolemia
CSF2, LAMC2, MAPT -> Cerebrospinal Fluid Rhinorrhea
RNASEH2A, RNASEH2C -> Cerebrospinal fluid lymphocytosis
EDN1, PLAU, APP -> Cerebrovascular Insufficiency
APP, APOE, TGFB1, SOD2 -> Cerebrovascular amyloidosis
SERPINE1 -> Cerebrovascular infarction
MFSD8, CLN5, CLN8 -> Ceroid Lipofuscinosis, Neuronal, 7
DNAJC5, TPP1, CLN3, ATP13A2, CLN6 -> Ceroid Lipofuscinosis, Neuronal, Parry Type
PDXP, SOX17 -> Cervical Adenocarcinoma In Situ
EGFR, KDR, PDGFRA, XRCC1 -> Cervical Adenosquamous Carcinoma
GDF3 -> Cervical C3/C4 vertebral fusion
FGFR2, GDF3 -> Cervical C5/C6 vertebrae fusion
AKT1, PIK3CA, PIK3CB, PIK3CD, PIK3CG -> Cervical Clear Cell Adenocarcinoma
PTEN -> Cervical Endometrioid Adenocarcinoma
HSPB1, HSPB2, EZR, HSPB3 -> Cervical Glandular Intraepithelial Neoplasia
FGFR2 -> Cervical Keratinizing Squamous Cell Carcinoma
MAGEF1 -> Cervical Melanoma
FGFR2 -> Cervical Mesonephric Adenocarcinoma
MAPK1 -> Cervical Mucinous Adenocarcinoma
POLR3A -> Cervical Vertebral Dysplasia
DGCR, TBX1 -> Cervical aortic arch
NCKIPSD, AHI1 -> Cervical atypism
TSPO, CHRM3, GSR, LBR -> Cervical auricle (disorder)
GSTM1, SLCO6A1, GSTK1 -> Cervical carcinoma stage IIB
COMP, IDS, IDUA, RMRP -> Cervical cord compression
AVPR2 -> Cervical disc disorder
NOTCH2 -> Cervical instability
SLC26A2, FLNB, RIPPLY2 -> Cervical kyphosis
MTHFR -> Cervical meningomyelocele
FUCA1 -> Cervical platyspondyly
BMI1, CDKN2A, COMMD3-BMI1 -> Cervical polyp
MTX1 -> Cervical pregnancy
FLNB -> Cervical segmentation defect
FXN, SPG7 -> Cervical spinal cord atrophy
FGD1 -> Cervical spine hypermobility
KMT2A -> Cervical spine instability
CAPN1, MMP3, VDR, TRIM14 -> Cervical spondylosis
APOE, HIF1A, MMP9 -> Cervical spondylosis with myelopathy
GALNS, GLB1, RMRP -> Cervical subluxation
EYA1 -> Cervical syndrome
